Organism: Homo sapiens
Source: Enrichr library Virus-Host PPI P-HIPSTer 2020
Set type: human proteins that interact, or are predicted to interact, with a virus or viral protein
Resource: http://phipster.org/

Genes (56):
- STAT3 (signal transducer and activator of transcription 3)
- FN1 (fibronectin 1)
- ARHGEF4 (Rho guanine nucleotide exchange factor 4)
- TERF1 (telomeric repeat binding factor 1)
- PSMB6 (proteasome 20S subunit beta 6)
- YWHAH (tyrosine 3-monooxygenase/tryptophan 5-monooxygenase activation protein eta)
- YWHAG (tyrosine 3-monooxygenase/tryptophan 5-monooxygenase activation protein gamma)
- FLNA (filamin A)
- SRC (SRC proto-oncogene, non-receptor tyrosine kinase)
- CDK2 (cyclin dependent kinase 2)
- VCAM1 (vascular cell adhesion molecule 1)
- YWHAE (tyrosine 3-monooxygenase/tryptophan 5-monooxygenase activation protein epsilon)
- IGSF8 (immunoglobulin superfamily member 8)
- EZR (ezrin)
- YWHAB (tyrosine 3-monooxygenase/tryptophan 5-monooxygenase activation protein beta)
- BAG3 (BAG cochaperone 3)
- LILRB2 (leukocyte immunoglobulin like receptor B2)
- ATM (ATM serine/threonine kinase)
- LILRB1 (leukocyte immunoglobulin like receptor B1)
- TERF2 (telomeric repeat binding factor 2)
- SUMO2 (small ubiquitin like modifier 2)
- TARS1 (threonyl-tRNA synthetase 1)
- ELAVL1 (ELAV like RNA binding protein 1)
- UBD (ubiquitin like modifier D)
- SUMO1 (small ubiquitin like modifier 1)
- PIK3R1 (phosphoinositide-3-kinase regulatory subunit 1)
- THBS1 (thrombospondin 1)
- GRB2 (growth factor receptor bound protein 2)
- STAT1 (signal transducer and activator of transcription 1)
- YWHAZ (tyrosine 3-monooxygenase/tryptophan 5-monooxygenase activation protein zeta)
- HLA-A (major histocompatibility complex, class I, A)
- LGALS1 (galectin 1)
- ITGA4 (integrin subunit alpha 4)
- UBC (ubiquitin C)
- MSN (moesin)
- EP300 (EP300 lysine acetyltransferase)
- NPM1 (nucleophosmin 1)
- KIR3DS1 (killer cell immunoglobulin like receptor, three Ig domains and short cytoplasmic tail 1)
- RELA (RELA proto-oncogene, NF-kB subunit)
- ENO1 (enolase 1)
- SFN (stratifin)
- NFKB1 (nuclear factor kappa B subunit 1)
- ERBB3 (erb-b2 receptor tyrosine kinase 3)
- EGFR (epidermal growth factor receptor)
- SQSTM1 (sequestosome 1)
- PFAS (phosphoribosylformylglycinamidine synthase)
- APP (amyloid beta precursor protein)
- GRK2 (G protein-coupled receptor kinase 2)
- ERBB2 (erb-b2 receptor tyrosine kinase 2)
- CTNNB1 (catenin beta 1)
- YWHAQ (tyrosine 3-monooxygenase/tryptophan 5-monooxygenase activation protein theta)
- TRIM21 (tripartite motif containing 21)
- AP2A1 (adaptor related protein complex 2 subunit alpha 1)
- BRCA1 (BRCA1 DNA repair associated)
- B2M (beta-2-microglobulin)
- CD8A (CD8 subunit alpha)

Gene set: Norovirus Hu/Norwalk/10313/2010/VNM capsid protein VP1 (gene: VP1)
